Organism: Mus musculus
Source: Gene Ontology annotations
Aspect: biological process
Evidence codes: IMP mutant phenotype

Genes annotated directly (3):
- Eif2s2 (eukaryotic translation initiation factor 2 subunit 2 beta): acts upstream of or within, IMP (occurs in testis) PMID:19168544
- Dmrt1 (doublesex and mab-3 related transcription factor 1): involved in, IMP PMID:20007774; IMP PMID:20951351
- Spink2 (serine peptidase inhibitor, Kazal type 2): acts upstream of or within, IMP PMID:21705336

GO term: male germ cell proliferation
The multiplication or reproduction of male germ cells, resulting in the expansion of a cell population.
Identifier: GO:0002176
Parent terms: is a germ cell proliferation
